establishment or maintenance of polarity of embryonic epithelium
Macaca mulatta, Gene Ontology annotations

Any cellular process that results in the specification, formation or maintenance of anisotropic intracellular organization of epithelial cells in an embryo.

Identifier: GO:0016332
Parent terms: is a establishment or maintenance of cell polarity; part of morphogenesis of embryonic epithelium
Aspect: biological process
Evidence codes: IBA biological aspect of ancestor

Genes annotated directly (1):
- PALS1 (protein associated with LIN7 1, MAGUK p55 family member): involved in, IBA
